Cell type: Neural progenitor cell, Embryonic brain
Species: Homo sapiens
Database: CellMarker 2.0
Cell Ontology: CL:0011020
Papers: Interneuron origin and molecular diversity in the human fetal brain. Nature neuroscience 2021 (PMID 34737447)
Tissue: Embryonic brain
Condition: normal

Marker genes (4):
- HES5 (hes family bHLH transcription factor 5): experiment (PMID 34737447)
- LHX6 (LIM homeobox 6): experiment (PMID 34737447)
- NKX2-1 (NK2 homeobox 1): experiment (PMID 34737447)
- TOP2A (DNA topoisomerase II alpha): experiment (PMID 34737447)
